DPF2 (double PHD fingers 2) (part 1 of 4)
Homo sapiens, TFLink, small- and large-scale evidence

Targets (14153):
A1BG, A2ML1, AAAS, AACS, AADAT, AAGAB, AAK1, AAMDC, AAMP, AANAT, AAR2, AARD, AARS1, AARS2, AARSD1, AASDH, AASDHPPT, AATF, ABAT, ABCA1, ABCA10, ABCA2, ABCA3, ABCA5, ABCA6,
ABCA7, ABCB10, ABCB6, ABCB7, ABCB8, ABCB9, ABCC1, ABCC10, ABCC2, ABCC3, ABCC4, ABCC5, ABCD1, ABCD3, ABCD4, ABCE1, ABCF1, ABCF2, ABCF3, ABCG1, ABCG2, ABHD1, ABHD11, ABHD12, ABHD13,
ABHD14A, ABHD14A-ACY1, ABHD14B, ABHD15, ABHD16A, ABHD17A, ABHD17B, ABHD17C, ABHD18, ABHD2, ABHD3, ABHD4, ABHD5, ABHD6, ABHD8, ABI1, ABI2, ABI3, ABITRAM, ABL1, ABL2, ABLIM1, ABLIM2, ABLIM3, ABR,
ABRA, ABRACL, ABT1, ABTB1, ABTB2, ABTB3, ACAA1, ACAA2, ACACA, ACACB, ACAD10, ACAD11, ACAD8, ACAD9, ACADM, ACADS, ACADSB, ACADVL, ACAP1, ACAP2, ACAP3, ACAT1, ACAT2, ACBD3, ACBD4,
ACBD5, ACBD6, ACBD7, ACCS, ACCSL, ACD, ACE, ACER1, ACER2, ACER3, ACHE, ACIN1, ACKR1, ACKR2, ACKR3, ACLY, ACO1, ACO2, ACOD1, ACOT11, ACOT13, ACOT7, ACOT8, ACOT9, ACOX1,
ACOX2, ACOX3, ACOXL, ACP1, ACP2, ACP3, ACP5, ACP6, ACRBP, ACSF2, ACSF3, ACSL1, ACSL3, ACSL4, ACSL5, ACSL6, ACSM1, ACSM3, ACSM4, ACSS1, ACSS2, ACTA2, ACTB, ACTBL2, ACTG1,
ACTL10, ACTL6A, ACTL6B, ACTL7B, ACTMAP, ACTN1, ACTN2, ACTN3, ACTN4, ACTR10, ACTR1A, ACTR1B, ACTR2, ACTR3, ACTR3B, ACTR3C, ACTR5, ACTR6, ACTR8, ACTRT3, ACVR1, ACVR1B, ACVR1C, ACVR2A, ACVR2B,
ACVRL1, ACY1, ACY3, ACYP1, ACYP2, ADA, ADA2, ADAM10, ADAM11, ADAM12, ADAM15, ADAM17, ADAM19, ADAM22, ADAM28, ADAM32, ADAM8, ADAM9, ADAMDEC1, ADAMTS1, ADAMTS10, ADAMTS12, ADAMTS13, ADAMTS14, ADAMTS17,
ADAMTS3, ADAMTS4, ADAMTS5, ADAMTS6, ADAMTS7, ADAMTS9, ADAMTSL1, ADAMTSL3, ADAMTSL4, ADAMTSL5, ADAP1, ADAP2, ADAR, ADARB1, ADAT1, ADAT2, ADAT3, ADCK1, ADCK2, ADCK5, ADCY10, ADCY3, ADCY4, ADCY5, ADCY7,
ADCY9, ADD1, ADD2, ADD3, ADGB, ADGRA1, ADGRA2, ADGRA3, ADGRB1, ADGRB2, ADGRB3, ADGRD1, ADGRD2, ADGRE1, ADGRE2, ADGRE3, ADGRE5, ADGRF2P, ADGRF3, ADGRF4, ADGRG1, ADGRG3, ADGRG5, ADGRG7, ADGRL1,
ADGRL2, ADGRL3, ADGRV1, ADH5, ADH6, ADHFE1, ADI1, ADIPOQ, ADIPOR1, ADIPOR2, ADIRF, ADISSP, ADK, ADM, ADM5, ADNP, ADNP2, ADO, ADORA1, ADORA2A, ADORA2B, ADORA3, ADPGK, ADPRH, ADPRHL1,
ADPRM, ADPRS, ADRA1A, ADRA1B, ADRA1D, ADRA2A, ADRA2B, ADRA2C, ADRB2, ADRM1, ADSL, ADSS1, ADSS2, ADTRP, AEBP1, AEBP2, AEN, AFAP1, AFDN, AFF1, AFF3, AFF4, AFG1L, AFG2A, AFG2B,
AFG3L2, AFMID, AFP, AFTPH, AGA, AGAP1, AGAP2, AGAP3, AGAP4, AGAP6, AGBL2, AGBL3, AGBL4, AGBL5, AGER, AGFG1, AGFG2, AGGF1, AGK, AGL, AGMO, AGO1, AGO2, AGO3, AGO4,
AGPAT1, AGPAT2, AGPAT3, AGPAT4, AGPAT5, AGPS, AGRN, AGT, AGTPBP1, AGTRAP, AGXT, AHCTF1, AHCY, AHCYL1, AHCYL2, AHDC1, AHI1, AHNAK, AHNAK2, AHR, AHRR, AHSA1, AHSA2P, AHSP, AIDA,
AIF1, AIFM1, AIFM2, AIFM3, AIG1, AIM2, AIMP1, AIMP2, AIP, AIPL1, AIRE, AIRIM, AJM1, AJUBA, AK1, AK2, AK3, AK4, AK5, AK7, AK8, AK9, AKAP1, AKAP10, AKAP11,
AKAP12, AKAP13, AKAP17A, AKAP19, AKAP3, AKAP4, AKAP5, AKAP7, AKAP8, AKAP8L, AKAP9, AKIP1, AKIRIN1, AKIRIN2, AKNA, AKNAD1, AKR1A1, AKR1B1, AKR1B15, AKR1C1, AKR1D1, AKR1E2, AKR7A2, AKT1, AKT1S1,
AKT2, AKT3, AKTIP, ALAD, ALAS1, ALAS2, ALCAM, ALDH16A1, ALDH18A1, ALDH1A1, ALDH1A2, ALDH1B1, ALDH1L1, ALDH1L2, ALDH2, ALDH3A1, ALDH3A2, ALDH3B1, ALDH3B2, ALDH4A1, ALDH5A1, ALDH6A1, ALDH7A1, ALDH9A1, ALDOA,
ALDOC, ALG1, ALG10, ALG10B, ALG11, ALG12, ALG13, ALG14, ALG1L2, ALG2, ALG3, ALG5, ALG6, ALG8, ALG9, ALKAL2, ALKBH1, ALKBH2, ALKBH3, ALKBH4, ALKBH5, ALKBH6, ALKBH7, ALKBH8, ALMS1,
ALOX12, ALOX12B, ALOX5, ALOX5AP, ALOXE3, ALPK1, ALPK2, ALPL, ALS2, ALS2CL, ALYREF, AMBP, AMBRA1, AMD1, AMDHD1, AMDHD2, AMELX, AMER2, AMFR, AMH, AMIGO1, AMIGO2, AMIGO3, AMMECR1, AMMECR1L,
AMN, AMN1, AMOTL1, AMOTL2, AMPD2, AMPD3, AMPH, AMZ2, ANAPC1, ANAPC10, ANAPC11, ANAPC13, ANAPC15, ANAPC16, ANAPC2, ANAPC4, ANAPC5, ANAPC7, ANG, ANGEL1, ANGEL2, ANGPT1, ANGPTL2, ANGPTL4, ANGPTL6,
ANK1, ANK2, ANK3, ANKAR, ANKDD1A, ANKEF1, ANKFN1, ANKFY1, ANKH, ANKHD1, ANKHD1-EIF4EBP3, ANKIB1, ANKLE1, ANKLE2, ANKMY1, ANKMY2, ANKRA2, ANKRD1, ANKRD10, ANKRD11, ANKRD12, ANKRD13A, ANKRD13B, ANKRD13C, ANKRD13C-DT,
ANKRD13D, ANKRD16, ANKRD17, ANKRD18A, ANKRD18B, ANKRD2, ANKRD20A4P, ANKRD22, ANKRD23, ANKRD24, ANKRD27, ANKRD28, ANKRD31, ANKRD33, ANKRD33B, ANKRD34A, ANKRD35, ANKRD36, ANKRD36B, ANKRD36C, ANKRD37, ANKRD39, ANKRD40, ANKRD42, ANKRD44,
ANKRD45, ANKRD46, ANKRD49, ANKRD50, ANKRD52, ANKRD53, ANKRD54, ANKRD55, ANKRD6, ANKRD63, ANKRD9, ANKS1A, ANKS1B, ANKS3, ANKS6, ANKUB1, ANKZF1, ANLN, ANO10, ANO6, ANO8, ANO9, ANP32A, ANP32B, ANP32E,
ANPEP, ANTKMT, ANTXR1, ANTXR2, ANTXRL, ANXA1, ANXA11, ANXA2, ANXA2R, ANXA3, ANXA4, ANXA5, ANXA6, ANXA8, ANXA8L1, ANXA9, AOAH, AOC1, AOC2, AOPEP, AOX1, AP1AR, AP1B1, AP1G1, AP1G2,
AP1M1, AP1M2, AP1S1, AP1S2, AP1S3, AP2A1, AP2A2, AP2B1, AP2M1, AP2S1, AP3B1, AP3B2, AP3D1, AP3M1, AP3M2, AP3S1, AP3S2, AP4B1, AP4E1, AP4M1, AP4S1, AP5B1, AP5M1, AP5S1, AP5Z1,
APAF1, APBA1, APBA2, APBA3, APBB1, APBB1IP, APBB2, APBB3, APC, APC2, APCDD1L, APEH, APEX1, APEX2, APH1A, APH1B, API5, APIP, APLF, APLN, APLNR, APLP1, APLP2, APMAP, APOA1,
APOA2, APOBEC2, APOBEC3A, APOBEC3B, APOBEC3C, APOBEC3D, APOBEC3F, APOBEC3G, APOBEC3H, APOBR, APOC1, APOC2, APOC3, APOC4, APOD, APOE, APOL1, APOL2, APOL3, APOL4, APOL6, APOLD1, APOM, APOO, APOOL,
APP, APPBP2, APPL1, APPL2, APRT, APTX, AQP1, AQP10, AQP11, AQP3, AQP5, AQP6, AQP7, AQP8, AQR, ARAF, ARAP1, ARAP2, ARAP3, ARB2A, ARC, ARCN1, AREG, AREL1, ARF1,
ARF3, ARF4, ARF5, ARF6, ARFGAP1, ARFGAP2, ARFGAP3, ARFGEF1, ARFGEF2, ARFGEF3, ARFIP1, ARFIP2, ARFRP1, ARG1, ARG2, ARGLU1, ARHGAP1, ARHGAP10, ARHGAP11A, ARHGAP11B, ARHGAP12, ARHGAP15, ARHGAP17, ARHGAP18, ARHGAP19,
ARHGAP21, ARHGAP22, ARHGAP23, ARHGAP24, ARHGAP25, ARHGAP26, ARHGAP27, ARHGAP28, ARHGAP29, ARHGAP30, ARHGAP31, ARHGAP32, ARHGAP33, ARHGAP4, ARHGAP40, ARHGAP42, ARHGAP44, ARHGAP45, ARHGAP5, ARHGAP6, ARHGAP9, ARHGDIA, ARHGDIB, ARHGEF1, ARHGEF10,
ARHGEF10L, ARHGEF11, ARHGEF12, ARHGEF15, ARHGEF16, ARHGEF17, ARHGEF18, ARHGEF19, ARHGEF2, ARHGEF25, ARHGEF26, ARHGEF28, ARHGEF3, ARHGEF33, ARHGEF37, ARHGEF39, ARHGEF40, ARHGEF6, ARHGEF7, ARHGEF9, ARID1A, ARID1B, ARID2, ARID3A, ARID3B,
ARID3C, ARID4A, ARID4B, ARID5A, ARID5B, ARIH1, ARIH2, ARIH2OS, ARK2N, ARL1, ARL10, ARL11, ARL13B, ARL14, ARL14EP, ARL14EPL, ARL15, ARL16, ARL2, ARL2-SNX15, ARL2BP, ARL3, ARL4A, ARL4C, ARL4D,
ARL5A, ARL5B, ARL5C, ARL6IP1, ARL6IP4, ARL6IP5, ARL6IP6, ARL8A, ARL8B, ARMC1, ARMC10, ARMC2, ARMC3, ARMC5, ARMC6, ARMC7, ARMC8, ARMC9, ARMCX3, ARMCX4, ARMCX5, ARMCX6, ARMH1, ARMH2, ARMH3,
ARMH4, ARNT, ARNT2, ARPC1A, ARPC1B, ARPC2, ARPC3, ARPC4, ARPC4-TTLL3, ARPC5, ARPC5L, ARPIN, ARPIN-AP3S2, ARPP19, ARPP21, ARRB1, ARRB2, ARRDC1, ARRDC2, ARRDC3, ARRDC4, ARSA, ARSD, ARSF, ARSG,
ARSK, ART1, ART4, ART5, ARV1, ARVCF, ARX, ASAH1, ASAH2B, ASAP1, ASAP2, ASAP3, ASB1, ASB10, ASB13, ASB14, ASB16, ASB2, ASB3, ASB5, ASB6, ASB7, ASB8, ASB9, ASCC1,
ASCC2, ASCC3, ASCL2, ASDURF, ASF1A, ASF1B, ASGR1, ASGR2, ASH1L, ASH2L, ASIC1, ASIC3, ASIC4, ASL, ASMTL, ASNS, ASNSD1, ASPDH, ASPH, ASPHD1, ASPHD2, ASPM, ASPNAT, ASPSCR1, ASRGL1,
ASS1, ASTE1, ASTL, ASTN2, ASXL1, ASXL2, ATAD1, ATAD2, ATAD2B, ATAD3A, ATAD3B, ATAD3C, ATAD5, ATAT1, ATCAY, ATE1, ATF1, ATF2, ATF3, ATF4, ATF5, ATF6, ATF6B, ATF7, ATF7-NPFF,
ATF7IP, ATF7IP2, ATG10, ATG101, ATG12, ATG13, ATG14, ATG16L1, ATG16L2, ATG2A, ATG2B, ATG3, ATG4A, ATG4B, ATG4C, ATG4D, ATG5, ATG7, ATG9A, ATG9B, ATIC, ATL1, ATL2, ATL3, ATM,
ATMIN, ATN1, ATOH8, ATOSA, ATOSB, ATOX1, ATP10A, ATP10D, ATP11A, ATP11B, ATP11C, ATP12A, ATP13A1, ATP13A2, ATP13A3, ATP13A4, ATP1A1, ATP1A3, ATP1B1, ATP1B3, ATP23, ATP2A1, ATP2A2, ATP2A3, ATP2B1,
ATP2B3, ATP2B4, ATP2C1, ATP2C2, ATP4A, ATP5F1A, ATP5F1B, ATP5F1D, ATP5F1E, ATP5F1EP2, ATP5IF1, ATP5MC1, ATP5MC2, ATP5MC3, ATP5ME, ATP5MF, ATP5MF-PTCD1, ATP5MG, ATP5MJ, ATP5MK, ATP5PB, ATP5PD, ATP5PF, ATP5PO, ATP6AP1,
ATP6AP1L, ATP6AP2, ATP6V0A1, ATP6V0A2, ATP6V0B, ATP6V0C, ATP6V0D1, ATP6V0E1, ATP6V0E2, ATP6V1A, ATP6V1B2, ATP6V1C1, ATP6V1D, ATP6V1E1, ATP6V1E2, ATP6V1F, ATP6V1G1, ATP6V1G2, ATP6V1G2-DDX39B, ATP6V1H, ATP7A, ATP7B, ATP8A1, ATP8A2, ATP8B1,
ATP8B2, ATP8B3, ATP8B4, ATP9A, ATP9B, ATPAF1, ATPAF2, ATPSCKMT, ATR, ATRAID, ATRIP, ATRN, ATRX, ATXN1, ATXN10, ATXN1L, ATXN2, ATXN2L, ATXN3, ATXN7, ATXN7L1, ATXN7L2, ATXN7L3, ATXN7L3B, AUH,
AUNIP, AUP1, AURKA, AURKAIP1, AURKB, AUTS2, AVEN, AVIL, AVL9, AVP, AVPI1, AVPR2, AXDND1, AXIN1, AXIN2, AXL, AZGP1, AZI2, AZIN1, AZIN2, AZU1, B2M, B3GALNT1, B3GALNT2, B3GALT2,
B3GALT4, B3GALT6, B3GAT3, B3GLCT, B3GNT2, B3GNT3, B3GNT4, B3GNT5, B3GNT6, B3GNT7, B3GNT8, B4GALNT1, B4GALNT2, B4GALNT3, B4GALT1, B4GALT2, B4GALT3, B4GALT4, B4GALT5, B4GALT6, B4GALT7, B4GAT1, B9D1, BAALC, BABAM1,
BABAM2, BACE1, BACE2, BACH1, BACH2, BAD, BAG1, BAG2, BAG3, BAG4, BAG5, BAG6, BAHCC1, BAHD1, BAIAP2, BAIAP2L1, BAIAP3, BAK1, BAMBI, BANF1, BANK1, BANP, BAP1, BAP18, BARD1,
BARHL1, BARHL2, BARX2, BASP1, BATF, BATF2, BATF3, BAX, BAZ1A, BAZ1B, BAZ2A, BAZ2B, BBC3, BBIP1, BBLN, BBOF1, BBS1, BBS10, BBS12, BBS2, BBS4, BBS5, BBS7, BBS9, BBX,
BCAM, BCAP29, BCAP31, BCAR1, BCAR3, BCAS1, BCAS2, BCAS3, BCAS4, BCAT1, BCAT2, BCCIP, BCDIN3D, BCKDHA, BCKDHB, BCKDK, BCL10, BCL11A, BCL11B, BCL2, BCL2A1, BCL2L1, BCL2L10, BCL2L11, BCL2L12,
BCL2L13, BCL2L2, BCL3, BCL6, BCL6B, BCL7A, BCL7B, BCL7C, BCL9, BCL9L, BCLAF1, BCO1, BCO2, BCOR, BCORL1, BCR, BCS1L, BDH1, BDH2, BDKRB2, BDP1, BEAN1, BECN1, BEGAIN, BEND3,
BEND5, BEND6, BEST1, BEST3, BET1, BET1L, BEX1, BEX4, BFAR, BFSP1, BFSP2, BGLAP, BHLHA15, BHLHE40, BHMT, BICD1, BICD2, BICDL1, BICRA, BICRAL, BID, BIK, BIN1, BIN2, BIN3,
BIRC2, BIRC3, BIRC5, BIRC6, BIRC7, BIVM, BKGD, BLCAP, BLK, BLM, BLMH, BLNK, BLOC1S1, BLOC1S2, BLOC1S3, BLOC1S4, BLOC1S5, BLOC1S5-TXNDC5, BLOC1S6, BLTP2, BLTP3A, BLTP3B, BLVRA, BLVRB, BLZF1,
BMAL1, BMAL2, BMERB1, BMF, BMI1, BMP1, BMP2, BMP2K, BMP4, BMP7, BMP8A, BMP8B, BMPR1A, BMPR1B, BMPR2, BMS1, BMX, BNC1, BNC2, BNIP1, BNIP2, BNIP3, BNIP3L, BNIPL, BOD1,
BOD1L1, BOLA1, BOLA3, BOP1, BORA, BORCS5, BORCS6, BORCS7, BORCS7-ASMT, BORCS8, BPGM, BPHL, BPI, BPIFC, BPNT1, BPNT2, BPTF, BRAF, BRAP, BRAT1, BRCA1, BRCA2, BRCC3, BRD10, BRD2,
BRD3, BRD3OS, BRD4, BRD7, BRD8, BRD9, BRF1, BRF2, BRI3, BRI3BP, BRICD5, BRINP2, BRINP3, BRIP1, BRIX1, BRK1, BRME1, BRMS1, BRMS1L, BROX, BRPF1, BRPF3, BRSK1, BRSK2, BRWD1,
BRWD3, BSCL2, BSDC1, BSG, BSN, BSND, BST1, BST2, BTAF1, BTBD1, BTBD10, BTBD16, BTBD19, BTBD2, BTBD3, BTBD6, BTBD7, BTBD8, BTBD9, BTD, BTF3, BTF3L4, BTG1, BTG2, BTG3,
BTK, BTN1A1, BTN2A1, BTN2A2, BTN3A1, BTN3A2, BTN3A3, BTNL9, BTRC, BUB1, BUB1B, BUB3, BUD13, BUD23, BUD31, BYSL, BZW1, BZW2, C10orf143, C10orf53, C10orf55, C10orf67, C10orf71, C11orf16, C11orf21,
C11orf24, C11orf42, C11orf65, C11orf68, C11orf71, C11orf86, C11orf91, C11orf96, C11orf98, C12orf42, C12orf43, C12orf56, C12orf57, C12orf60, C12orf76, C14orf119, C14orf132, C14orf180, C14orf93, C15orf40, C15orf61, C15orf62, C16orf46, C16orf54, C16orf86,
C16orf95, C17orf100, C17orf107, C17orf113, C17orf58, C17orf67, C17orf75, C18orf21, C18orf32, C18orf54, C19orf12, C19orf25, C19orf33, C19orf38, C19orf44, C19orf47, C19orf48P, C19orf53, C19orf67, C19orf81, C19orf84, C19orf85, C1D, C1GALT1C1, C1GALT1C1L,
C1orf105, C1orf116, C1orf122, C1orf141, C1orf159, C1orf162, C1orf167, C1orf174, C1orf198, C1orf21, C1orf216, C1orf226, C1orf232, C1orf35, C1orf50, C1orf52, C1orf53, C1orf54, C1orf56, C1orf74, C1QA, C1QB, C1QBP, C1QL1, C1QL4,
C1QTNF1, C1QTNF12, C1QTNF6, C1RL, C2, C20orf141, C20orf203, C20orf204, C20orf96, C21orf58, C21orf91, C22orf23, C22orf31, C22orf39, C22orf42, C22orf46P, C2CD2, C2CD2L, C2CD3, C2CD4C, C2CD4D, C2CD5, C2orf15, C2orf42, C2orf68,
C2orf69, C2orf76, C2orf81, C2orf92, C3, C3AR1, C3orf18, C3orf38, C3orf49, C3orf52, C3orf62, C3orf70, C3orf80, C3orf85, C3orf86P, C4A, C4BPA, C4orf17, C4orf33, C4orf36, C4orf46, C5AR1, C5AR2, C5orf15, C5orf22,
C5orf24, C5orf34, C5orf46, C5orf47, C5orf52, C5orf63, C6orf118, C6orf120, C6orf132, C6orf136, C6orf15, C6orf47, C6orf52, C6orf62, C6orf89, C7orf25, C8G, C8orf33, C8orf34, C8orf44, C8orf58, C8orf74, C8orf76, C8orf82, C8orf88,
C9, C9orf152, C9orf40, C9orf43, C9orf72, C9orf78, C9orf85, CA1, CA11, CA12, CA13, CA14, CA2, CA4, CA5B, CA7, CA8, CA9, CAAP1, CAB39, CAB39L, CABCOCO1, CABIN1, CABLES1, CABLES2,
CABP1, CABYR, CACFD1, CACHD1, CACNA1A, CACNA1C, CACNA1D, CACNA1E, CACNA1F, CACNA1G, CACNA1H, CACNA1S, CACNA2D1, CACNA2D4, CACNB1, CACNB3, CACNB4, CACNG4, CACNG6, CACTIN, CACUL1, CACYBP, CAD, CADM1, CADM4,
CADPS2, CAGE1, CALB1, CALB2, CALCB, CALCOCO1, CALCOCO2, CALCR, CALCRL, CALD1, CALHM2, CALHM3, CALHM5, CALHM6, CALM1, CALM2, CALM3, CALML4, CALR, CALR3, CALU, CALY, CAMK1, CAMK1D, CAMK2B,
CAMK2D, CAMK2G, CAMK2N1, CAMK2N2, CAMK4, CAMKK1, CAMKK2, CAMKMT, CAMKV, CAMLG, CAMP, CAMSAP1, CAMSAP2, CAMSAP3, CAMTA1, CAMTA2, CAND1, CAND2, CANT1, CANX, CAP1, CAP2, CAPG, CAPN1, CAPN10,
CAPN12, CAPN14, CAPN15, CAPN2, CAPN3, CAPN5, CAPN7, CAPN8, CAPNS1, CAPRIN1, CAPRIN2, CAPS2, CAPZA1, CAPZA2, CAPZB, CARD10, CARD11, CARD14, CARD16, CARD19, CARD6, CARD8, CARD9, CARF, CARHSP1,
CARINH, CARM1, CARMIL1, CARMIL2, CARNMT1, CARNS1, CARS1, CARS2, CASC3, CASD1, CASK, CASKIN1, CASKIN2, CASP1, CASP10, CASP2, CASP3, CASP4, CASP5, CASP6, CASP7, CASP8, CASP9, CASQ1, CASS4,
CAST, CASTOR1, CASTOR2, CASTOR3P, CASZ1, CAT, CATIP, CATSPER1, CATSPERD, CATSPERE, CATSPERG, CAV1, CAV2, CAVIN1, CAVIN2, CBARP, CBFA2T2, CBFA2T3, CBFB, CBL, CBLB, CBLC, CBLIF, CBLL1, CBLN2,
CBLN3, CBR4, CBX1, CBX2, CBX3, CBX4, CBX5, CBX6, CBX7, CBX8, CBY1, CC2D1A, CC2D1B, CC2D2A, CC2D2B, CCAR1, CCAR2, CCDC102A, CCDC102B, CCDC106, CCDC107, CCDC110, CCDC112, CCDC116, CCDC117,
CCDC12, CCDC121, CCDC124, CCDC125, CCDC126, CCDC127, CCDC13, CCDC134, CCDC136, CCDC137, CCDC138, CCDC14, CCDC142, CCDC144NL, CCDC146, CCDC148, CCDC149, CCDC15, CCDC150, CCDC157, CCDC158, CCDC159, CCDC160, CCDC163, CCDC167,
CCDC169, CCDC170, CCDC171, CCDC174, CCDC18, CCDC180, CCDC183, CCDC184, CCDC186, CCDC187, CCDC190, CCDC191, CCDC192, CCDC194, CCDC197, CCDC22, CCDC24, CCDC25, CCDC27, CCDC28B, CCDC3, CCDC30, CCDC32, CCDC33, CCDC34,
CCDC38, CCDC39, CCDC40, CCDC42, CCDC43, CCDC47, CCDC50, CCDC51, CCDC57, CCDC59, CCDC6, CCDC61, CCDC62, CCDC63, CCDC66, CCDC69, CCDC7, CCDC70, CCDC71, CCDC71L, CCDC74A, CCDC74B, CCDC77, CCDC78, CCDC8,
CCDC80, CCDC82, CCDC83, CCDC85A, CCDC85B, CCDC85C, CCDC86, CCDC87, CCDC88A, CCDC88B, CCDC88C, CCDC89, CCDC9, CCDC90B, CCDC91, CCDC92, CCDC93, CCDC97, CCDC9B, CCER2, CCHCR1, CCIN, CCL15, CCL2, CCL22,
CCL23, CCL24, CCL25, CCL26, CCL27, CCL3, CCL3L1, CCL4, CCL4L1, CCL5, CCL7, CCM2, CCM2L, CCN1, CCN2, CCN3, CCN5, CCNA1, CCNA2, CCNB1, CCNB1IP1, CCNB2, CCNB3, CCNC, CCND1,
CCND2, CCND3, CCNDBP1, CCNE1, CCNE2, CCNF, CCNG1, CCNG2, CCNH, CCNI, CCNJ, CCNJL, CCNK, CCNL1, CCNL2, CCNP, CCNQ, CCNT1, CCNT2, CCNY, CCNYL1, CCP110, CCPG1, CCR1, CCR10,
CCR2, CCR3, CCR4, CCR6, CCR7, CCRL2, CCS, CCSAP, CCSER2, CCT2, CCT3, CCT4, CCT5, CCT6A, CCT6B, CCT7, CCT8, CCZ1, CCZ1B, CD101, CD109, CD14, CD151, CD163, CD163L1,
CD164, CD180, CD19, CD1C, CD1D, CD1E, CD200R1L, CD209, CD22, CD226, CD24, CD244, CD248, CD274, CD276, CD28, CD2AP, CD2BP2, CD300A, CD300C, CD300H, CD300LB, CD300LD, CD300LF, CD300LG,
CD320, CD33, CD34, CD37, CD3D, CD3G, CD4, CD40, CD44, CD46, CD47, CD48, CD52, CD53, CD55, CD58, CD59, CD6, CD63, CD68, CD69, CD70, CD72, CD74, CD79A,
CD79B, CD80, CD81, CD82, CD83, CD84, CD86, CD8A, CD93, CD99, CD99L2, CDA, CDADC1, CDAN1, CDC123, CDC14A, CDC14B, CDC16, CDC20, CDC23, CDC25B, CDC25C, CDC26, CDC27, CDC34,
CDC37, CDC37L1, CDC40, CDC42, CDC42BPA, CDC42BPB, CDC42BPG, CDC42EP1, CDC42EP2, CDC42EP3, CDC42EP4, CDC42EP5, CDC42SE1, CDC42SE2, CDC45, CDC50A, CDC5L, CDC6, CDC7, CDC73, CDCA2, CDCA3, CDCA4, CDCA5, CDCA7,
CDCA7L, CDCA8, CDCP2, CDH1, CDH11, CDH15, CDH17, CDH18, CDH22, CDH23, CDH24, CDH26, CDH3, CDH5, CDHR1, CDHR2, CDHR3, CDHR4, CDIN1, CDIP1, CDIPT, CDK1, CDK11A, CDK11B, CDK12,
CDK13, CDK14, CDK15, CDK16, CDK17, CDK18, CDK19, CDK2, CDK20, CDK2AP1, CDK2AP2, CDK3, CDK4, CDK5, CDK5R1, CDK5R2, CDK5RAP1, CDK5RAP2, CDK5RAP3, CDK6, CDK7, CDK8, CDK9, CDKAL1, CDKL1,
CDKL3, CDKL4, CDKN1A, CDKN1B, CDKN1C, CDKN2A, CDKN2AIP, CDKN2C, CDKN2D, CDNF, CDON, CDPF1, CDR2, CDR2L, CDRT4, CDS1, CDS2, CDT1, CDV3, CDX2, CDYL, CEACAM1, CEACAM18, CEACAM19, CEACAM21,
CEACAM3, CEACAM4, CEACAM5, CEACAM7, CEBPA, CEBPB, CEBPD, CEBPE, CEBPG, CEBPZ, CEBPZOS, CECR2, CEL, CELA1, CELA2A, CELA2B, CELF1, CELF2, CELF3, CELF4, CELF5, CELF6, CELSR1, CELSR2, CELSR3,
CEMIP, CEMIP2, CEMP1, CENATAC, CEND1, CENPA, CENPB, CENPE, CENPF, CENPH, CENPI, CENPK, CENPL, CENPM, CENPN, CENPO, CENPP, CENPQ, CENPS, CENPS-CORT, CENPT, CENPU, CENPV, CENPW, CEP112,
CEP120, CEP126, CEP128, CEP131, CEP135, CEP15, CEP152, CEP162, CEP164, CEP170, CEP170B, CEP19, CEP192, CEP20, CEP250, CEP290, CEP295, CEP295NL, CEP350, CEP43, CEP44, CEP55, CEP57, CEP57L1, CEP63,
CEP68, CEP70, CEP72, CEP76, CEP78, CEP83, CEP85, CEP85L, CEP89, CEP95, CEP97, CEPT1, CERCAM, CERS1, CERS2, CERS4, CERS5, CERS6, CERT1, CES1, CES2, CES3, CETN1, CETN2, CETN3,
CFAP107, CFAP119, CFAP126, CFAP141, CFAP144, CFAP157, CFAP161, CFAP184, CFAP20, CFAP206, CFAP20DC, CFAP210, CFAP221, CFAP251, CFAP263, CFAP276, CFAP298, CFAP298-TCP10L, CFAP299, CFAP36, CFAP410, CFAP418, CFAP43, CFAP45, CFAP52,
CFAP53, CFAP54, CFAP57, CFAP61, CFAP65, CFAP68, CFAP69, CFAP73, CFAP74, CFAP77, CFAP90, CFAP91, CFAP95, CFAP96, CFAP97, CFAP97D1, CFAP99, CFB, CFD, CFDP1, CFH, CFL1, CFL2, CFLAR, CFP,
CGAS, CGB1, CGB7, CGGBP1, CGN, CGRRF1, CH25H, CHAC1, CHAC2, CHADL, CHAF1A, CHAF1B, CHAMP1, CHCHD1, CHCHD10, CHCHD2, CHCHD3, CHCHD4, CHCHD5, CHCHD6, CHCHD7, CHCT1, CHD1, CHD1L, CHD2,
CHD3, CHD4, CHD5, CHD6, CHD7, CHD8, CHD9, CHEK1, CHEK2, CHERP, CHGB, CHI3L1, CHI3L2, CHIC2, CHID1, CHIT1, CHKA, CHKB, CHKB-CPT1B, CHLSN, CHM, CHML, CHMP1A, CHMP1B, CHMP2A,
CHMP2B, CHMP3, CHMP4A, CHMP4B, CHMP4C, CHMP5, CHMP6, CHMP7, CHN1, CHN2, CHORDC1, CHP1, CHP2, CHPF, CHPF2, CHPT1, CHRAC1, CHRD, CHRM1, CHRM3, CHRM4, CHRNA1, CHRNA10, CHRNA5, CHRNA6,
CHRNA7, CHRNA9, CHRNB4, CHRNE, CHST10, CHST11, CHST12, CHST13, CHST14, CHST15, CHST2, CHST3, CHST4, CHST6, CHST7, CHSY1, CHTF18, CHTF8, CHTOP, CHUK, CHURC1, CHURC1-FNTB, CIAO1, CIAO2A, CIAO2B,
CIAO3, CIAPIN1, CIART, CIB1, CIB2, CIB3, CIB4, CIBAR1, CIC, CIDEB, CIDEC, CIITA, CILK1, CILP, CILP2, CIMAP1B, CIMAP1C, CIMAP3, CIMIP5, CIMIP6, CINP, CIP2A, CIPC, CIRBP, CIROZ,
CIRSR, CISD1, CISD2, CISD3, CISH, CIT, CITED1, CITED2, CITED4, CIZ1, CKAP2, CKAP2L, CKAP4, CKAP5, CKB, CKLF, CKLF-CMTM1, CKM, CKS1B, CKS2, CLASP1, CLASP2, CLASRP, CLBA1, CLC,
CLCC1, CLCF1, CLCN1, CLCN2, CLCN3, CLCN5, CLCN6, CLCN7, CLDN1, CLDN12, CLDN14, CLDN15, CLDN16, CLDN23, CLDN4, CLDN5, CLDN6, CLDN7, CLDND1, CLDND2, CLEC10A, CLEC11A, CLEC12A, CLEC16A, CLEC17A,
CLEC19A, CLEC2A, CLEC2B, CLEC2D, CLEC4A, CLEC4E, CLEC4G, CLEC4M, CLEC6A, CLEC7A, CLEC9A, CLECL1, CLGN, CLHC1, CLIC1, CLIC2, CLIC3, CLIC4, CLIC5, CLINT1, CLIP1, CLIP2, CLIP4, CLK1, CLK2,
CLK3, CLK4, CLMB, CLMP, CLN3, CLN5, CLN6, CLN8, CLNK, CLNS1A, CLOCK, CLP1, CLPB, CLPP, CLPTM1, CLPTM1L, CLPX, CLSPN, CLSTN1, CLSTN3, CLTA, CLTB, CLTC, CLTCL1, CLU,
CLUH, CLUL1, CLVS1, CLYBL, CMAS, CMBL, CMC1, CMC2, CMC4, CMIP, CMKLR1, CMKLR2, CMPK1, CMPK2, CMSS1, CMTM3, CMTM4, CMTM6, CMTM7, CMTR1, CMTR2, CNBD2, CNBP, CNDP2, CNEP1R1,
CNGA1, CNGA4, CNGB1, CNIH1, CNIH2, CNIH3, CNIH4, CNKSR1, CNKSR3, CNN1, CNN2, CNN3, CNNM2, CNNM3, CNNM4, CNOT1, CNOT10, CNOT11, CNOT12, CNOT2, CNOT3, CNOT4, CNOT6, CNOT6L, CNOT7,
CNOT8, CNOT9, CNP, CNPPD1, CNPY1, CNPY2, CNPY3, CNPY4, CNR2, CNRIP1, CNST, CNTD1, CNTF, CNTLN, CNTN4, CNTNAP1, CNTNAP2, CNTRL, CNTROB, COA1, COA3, COA4, COA5, COA6, COA7,
COA8, COASY, COBL, COBLL1, COCH, COG1, COG2, COG3, COG4, COG5, COG6, COG7, COG8, COIL, COL11A1, COL11A2, COL13A1, COL16A1, COL18A1, COL19A1, COL1A1, COL20A1, COL23A1, COL26A1, COL27A1,
COL4A2, COL4A6, COL5A2, COL6A1, COL6A2, COL6A5, COL7A1, COL8A1, COL8A2, COL9A2, COL9A3, COLEC11, COLGALT1, COLGALT2, COLQ, COMMD1, COMMD10, COMMD2, COMMD3, COMMD3-BMI1, COMMD4, COMMD5, COMMD6, COMMD7, COMMD8,
COMMD9, COMP, COMT, COMTD1, COP1, COPA, COPB1, COPB2, COPE, COPG1, COPG2, COPRS, COPS2, COPS3, COPS4, COPS5, COPS6, COPS7A, COPS7B, COPS8, COPS9, COPZ1, COQ10A, COQ10B, COQ2,
COQ3, COQ4, COQ5, COQ6, COQ7, COQ8A, COQ8B, COQ9, CORO1A, CORO1B, CORO1C, CORO2A, CORO2B, CORO6, CORO7, CORO7-PAM16, COTL1, COX10, COX11, COX14, COX15, COX16, COX17, COX18, COX19,
COX20, COX4I1, COX5A, COX5B, COX6A1, COX6B1, COX6B2, COX6C, COX7A2, COX7A2L, COX7C, COX8A, COXFA4, COXFA4L2, COXFA4L3, CP, CPA1, CPA3, CPA4, CPA6, CPAMD8, CPAP, CPB2, CPD, CPE,
CPEB1, CPEB2, CPEB3, CPEB4, CPED1, CPLANE1, CPLANE2, CPLX1, CPLX2, CPM, CPN2, CPNE1, CPNE2, CPNE3, CPNE4, CPNE5, CPNE7, CPNE8, CPOX, CPPED1, CPQ, CPS1, CPSF1, CPSF2, CPSF3,
CPSF4, CPSF4L, CPSF6, CPSF7, CPT1B, CPT1C, CPT2, CPTP, CPVL, CPXM1, CR1, CR1L, CRABP2, CRACD, CRACDL, CRACR2A, CRACR2B, CRADD, CRAMP1, CRAT, CRB1, CRB2, CRB3, CRBN, CRCP,
CREB1, CREB3, CREB3L1, CREB3L2, CREB3L3, CREB3L4, CREB5, CREBBP, CREBL2, CREBRF, CREBZF, CREG1, CREG2, CRELD1, CRELD2, CREM, CRHR1, CRIM1, CRIP1, CRIP2, CRIP3, CRIPAK, CRIPT, CRIPTO, CRISP1,
CRISP3, CRISPLD1, CRISPLD2, CRK, CRKL, CRLF1, CRLF2, CRLF3, CRLS1, CRNKL1, CROCC, CROT, CRPPA, CRTAM, CRTAP, CRTC1, CRTC2, CRTC3, CRX, CRY1, CRY2, CRYAB, CRYBA2, CRYBB1, CRYBG1,
CRYBG2, CRYBG3, CRYGN, CRYGS, CRYL1, CRYM, CRYZ, CRYZL1, CS, CSAD, CSDE1, CSE1L, CSF1, CSF1R, CSF2, CSF2RA, CSF2RB, CSF3, CSF3R, CSGALNACT1, CSGALNACT2, CSH2, CSHL1, CSK, CSKMT,
CSMD1, CSMD2, CSMD3, CSNK1A1, CSNK1D, CSNK1E, CSNK1G1, CSNK1G2, CSNK1G3, CSNK2A1, CSNK2A2, CSNK2B, CSPG4, CSPP1, CSRNP1, CSRNP2, CSRP1, CSRP2, CST11, CST3, CST5, CST6, CST7, CSTA, CSTB,
CSTF1, CSTF2, CSTF2T, CSTF3, CSTPP1, CT45A1, CT62, CTBP1, CTBP2, CTBS, CTC1, CTCF, CTCFL, CTDNEP1, CTDP1, CTDSP1, CTDSP2, CTDSPL2, CTF1, CTH, CTHRC1, CTIF, CTNNA1, CTNNA2, CTNNAL1,
CTNNB1, CTNNBIP1, CTNNBL1, CTNND1, CTNND2, CTNS, CTPS1, CTPS2, CTR9, CTSA, CTSB, CTSC, CTSD, CTSE, CTSG, CTSH, CTSL, CTSO, CTSS, CTSV, CTSZ, CTTN, CTTNBP2, CTTNBP2NL, CTU1,
CTU2, CTXN1, CUEDC1, CUEDC2, CUL1, CUL2, CUL3, CUL4A, CUL4B, CUL5, CUL7, CUL9, CUTA, CUX1, CUZD1, CWC15, CWC22, CWC25, CWC27, CWF19L1, CWF19L2, CX3CR1, CXADR, CXCL10, CXCL12,
CXCL16, CXCL2, CXCL3, CXCL5, CXCL8, CXCR1, CXCR2, CXCR3, CXCR4, CXorf38, CXorf58, CXorf65, CXXC4, CXXC5, CYB561, CYB561A3, CYB561D1, CYB561D2, CYB5A, CYB5B, CYB5D1, CYB5D2, CYB5R1, CYB5R2, CYB5R3,
CYB5R4, CYB5R5, CYBA, CYBB, CYBC1, CYBRD1, CYC1, CYCS, CYFIP1, CYFIP2, CYGB, CYLD, CYP11A1, CYP17A1, CYP19A1, CYP1A1, CYP1B1, CYP20A1, CYP24A1, CYP26A1, CYP27A1, CYP27B1, CYP2E1, CYP2R1, CYP2S1,
CYP2U1, CYP2W1, CYP39A1, CYP46A1, CYP4B1, CYP4F12, CYP4F22, CYP4F3, CYP4F8, CYP4V2, CYP51A1, CYREN, CYRIB, CYSLTR1, CYSLTR2, CYSRT1, CYSTM1, CYTH1, CYTH2, CYTH3, CYTH4, CYTIP, CZIB, D2HGDH, DAAM1,
DAB1, DAB2, DAB2IP, DACH1, DACT3, DAD1, DAGLA, DAGLB, DALRD3, DAND5, DAO, DAP, DAP3, DAPK1, DAPK2, DAPK3, DAPP1, DARS1, DARS2, DAXX, DAZAP1, DAZAP2, DBF4, DBF4B, DBI,
DBN1, DBNDD1, DBNDD2, DBNL, DBP, DBR1, DBT, DCAF1, DCAF10, DCAF11, DCAF12, DCAF13, DCAF15, DCAF16, DCAF17, DCAF4, DCAF5, DCAF6, DCAF7, DCAF8, DCAKD, DCBLD1, DCBLD2, DCDC2, DCDC2B,
DCHS1, DCK, DCLK1, DCLRE1A, DCLRE1B, DCLRE1C, DCP1A, DCP1B, DCP2, DCPH1, DCPS, DCST2, DCSTAMP, DCTD, DCTN1, DCTN2, DCTN4, DCTN5, DCTN6, DCTPP1, DCUN1D1, DCUN1D2, DCUN1D3, DCUN1D4, DCUN1D5,
DCXR, DDA1, DDAH1, DDAH2, DDB1, DDB2, DDHD1, DDHD2, DDI2, DDIAS, DDIT3, DDIT4, DDN, DDOST, DDR1, DDR2, DDRGK1, DDX1, DDX10, DDX11, DDX17, DDX18, DDX19A, DDX19B, DDX20,
DDX21, DDX23, DDX24, DDX25, DDX27, DDX28, DDX31, DDX39A, DDX39B, DDX3X, DDX41, DDX42, DDX43, DDX46, DDX47, DDX49, DDX5, DDX50, DDX51, DDX52, DDX54, DDX55, DDX59, DDX6, DDX60,
DDX60L, DEAF1, DECR1, DECR2, DEDD, DEDD2, DEF6, DEF8, DEFB1, DEFB124, DEGS1, DEK, DELE1, DENND10, DENND11, DENND1A, DENND1B, DENND1C, DENND2A, DENND2B, DENND2C, DENND2D, DENND3, DENND4A, DENND4B,
DENND4C, DENND5A, DENND5B, DENND6A, DENND6B, DENR, DEPDC1, DEPDC1B, DEPDC4, DEPDC5, DEPDC7, DEPP1, DERA, DERL1, DERL2, DERL3, DERPC, DESI1, DESI2, DET1, DEUP1, DEXI, DFFA, DGAT1, DGAT2,
DGAT2L6, DGCR2, DGCR6L, DGCR8, DGKA, DGKD, DGKE, DGKG, DGKH, DGKQ, DGKZ, DGLUCY, DGUOK, DHCR24, DHCR7, DHDDS, DHDH, DHFR, DHFR2, DHODH, DHPS, DHRS1, DHRS11, DHRS12, DHRS13,
DHRS3, DHRS4, DHRS4L2, DHRS7, DHRS7B, DHRS9, DHRSX, DHTKD1, DHX15, DHX16, DHX29, DHX30, DHX32, DHX33, DHX34, DHX35, DHX36, DHX37, DHX38, DHX40, DHX57, DHX58, DHX8, DHX9, DIABLO,
DIAPH1, DIAPH2, DIAPH3, DICER1, DIDO1, DIMT1, DIO1, DIO2, DIP2A, DIP2B, DIP2C, DIPK1A, DIPK1B, DIPK2A, DIRAS1, DIS3, DIS3L, DIS3L2, DISC1, DISP3, DIXDC1, DKC1, DKFZp434P228, DKK1, DKK2,
DKKL1, DLAT, DLD, DLEC1, DLEU1, DLEU7, DLG1, DLG2, DLG4, DLG5, DLGAP1, DLGAP3, DLGAP4, DLGAP5, DLK2, DLL1, DLL3, DLL4, DLST, DLX1, DLX2, DLX3, DLX4, DLX6, DMAC2,
DMAC2L, DMAP1, DMBX1, DMC1, DMD, DMGDH, DMKN, DMPK, DMRTC2, DMTF1, DMTN, DMWD, DMXL1, DMXL2, DNA2, DNAAF1, DNAAF10, DNAAF11, DNAAF19, DNAAF3, DNAAF4, DNAAF5, DNAAF6, DNAAF8, DNAAF9,
DNAH1, DNAH10, DNAH10OS, DNAH11, DNAH12, DNAH14, DNAH17, DNAH2, DNAH3, DNAH6, DNAH7, DNAH8, DNAI1, DNAI2, DNAI3, DNAI4, DNAI7, DNAJA1, DNAJA2, DNAJA3, DNAJA4, DNAJB1, DNAJB11, DNAJB12, DNAJB13,
DNAJB14, DNAJB2, DNAJB4, DNAJB5, DNAJB6, DNAJB8, DNAJB9, DNAJC1, DNAJC10, DNAJC11, DNAJC13, DNAJC14, DNAJC16, DNAJC17, DNAJC18, DNAJC19, DNAJC2, DNAJC21, DNAJC22, DNAJC24, DNAJC25, DNAJC25-GNG10, DNAJC27, DNAJC28, DNAJC3,
DNAJC30, DNAJC4, DNAJC5, DNAJC5B, DNAJC6, DNAJC7, DNAJC8, DNAJC9, DNAL1, DNAL4, DNALI1, DNASE1, DNASE1L1, DNASE1L2, DNASE1L3, DNASE2, DNER, DNHD1, DNLZ, DNM1, DNM1L, DNM2, DNM3, DNMBP, DNMT1,
DNMT3A, DNMT3B, DNPEP, DNPH1, DNTTIP1, DNTTIP2, DOC2A, DOC2B, DOCK10, DOCK11, DOCK2, DOCK3, DOCK4, DOCK5, DOCK6, DOCK7, DOCK8, DOCK8-AS1, DOCK9, DOHH, DOK1, DOK2, DOK3, DOK4, DOK6,
DOK7, DOLK, DOLPP1, DONSON, DOP1A, DOP1B, DOT1L, DPAGT1, DPCD, DPEP1, DPEP2, DPEP2NB, DPF1, DPF2, DPF3, DPH1, DPH3, DPH5, DPH6, DPH7, DPM1, DPM2, DPP10, DPP3, DPP4,
DPP6, DPP7, DPP8, DPP9, DPPA2, DPY19L1, DPY19L2, DPY19L3, DPY19L4, DPY30, DPYD, DPYS, DPYSL2, DPYSL3, DPYSL5, DQX1, DR1, DRAM1, DRAM2, DRAP1, DRAXIN, DRC1, DRC10, DRC11L, DRC12,
DRC2, DRC3, DRC4, DRC5, DRC7, DRC8, DRC9, DRG1, DRG2, DRICH1, DROSHA, DSC1, DSC2, DSCAML1, DSCC1, DSCR4, DSCR8, DSE, DSG2, DSN1, DST, DSTN, DSTYK, DTD1, DTD2,
DTHD1, DTL, DTNA, DTNB, DTNBP1, DTWD1, DTWD2, DTX2, DTX3, DTX3L, DTX4, DTYMK, DUS1L, DUS2, DUS3L, DUS4L, DUSP1, DUSP10, DUSP11, DUSP12, DUSP13B, DUSP14, DUSP15, DUSP16, DUSP18,
DUSP19, DUSP2, DUSP21, DUSP22, DUSP23, DUSP28, DUSP29, DUSP3, DUSP4, DUSP5, DUSP6, DUSP7, DUSP8, DUSP9, DUT, DUX4, DUXB, DVL1, DVL2, DVL3, DXO, DYM, DYNC1H1, DYNC1I2, DYNC1LI1,
DYNC1LI2, DYNC2H1, DYNC2I1, DYNC2I2, DYNLL1, DYNLL2, DYNLRB1, DYNLRB2, DYNLT1, DYNLT2, DYNLT2B, DYNLT3, DYNLT4, DYNLT5, DYRK1A, DYRK1B, DYRK2, DYRK3, DYRK4, DYSF, DZANK1, DZIP3, E2F1, E2F2, E2F3
